hereditary sensory and autonomic neuropathy type 2A
Homo sapiens, Rat Genome Database disease ontology annotations

A hereditary sensory and autonomic neuropathy type 2 characterized by progressive sensory neuropathy with onset in childhood that has material basis in homozygous or compound heterozygous mutation in the HSN2 isoform of the WNK1 gene on chromosome 12p13.

Identifier: DOID:0070155
Synonyms: acroosteolysis, Giaccai type; hereditary sensory and autonomic neuropathy, type IIA; hereditary sensory neuropathy, type IIA; HSAN2A; HSAN IIA; HSN2A
Parent terms: is a hereditary sensory and autonomic neuropathy type 2
Evidence codes: IAGP association of genotype and phenotype

Genes annotated directly (5):
- KIF1A (kinesin family member 1A): IAGP from ClinVar; IAGP from ClinVar PMID:21820098; IAGP from ClinVar PMID:25265257; 1 more
- RETREG1 (reticulophagy regulator 1): IAGP from ClinVar PMID:19838196; IAGP from ClinVar PMID:25741868
- SCN1A-AS1 (SCN1A and SCN9A antisense RNA 1): IAGP from ClinVar PMID:17576681; IAGP from ClinVar PMID:19763161; IAGP from ClinVar PMID:21094958; 2 more
- SCN9A (sodium voltage-gated channel alpha subunit 9): IAGP from ClinVar PMID:14985375; IAGP from ClinVar PMID:16199547; IAGP from ClinVar PMID:17470132; 5 more
- WNK1 (WNK lysine deficient protein kinase 1): IAGP from ClinVar; IAGP from OMIM; IAGP from ClinVar PMID:11498583; 16 more
